Compound: (-)-U-50488
Species: Homo sapiens
Database: DGIdb

Targets (5):
- CYP2D6 (cytochrome P450 family 2 subfamily D member 6 (gene/pseudogene)): DTC
- CYP2C19 (cytochrome P450 family 2 subfamily C member 19): DTC
- TSHR (thyroid stimulating hormone receptor): DTC
- EHMT2 (euchromatic histone lysine methyltransferase 2): DTC
- CYP3A4 (cytochrome P450 family 3 subfamily A member 4): DTC
